Organism: Danio rerio
Source: Gene Ontology annotations
Aspect: molecular function
Evidence codes: IDA direct assay; IEA electronic annotation

Genes annotated directly (5):
- glra1 (glycine receptor, alpha 1): enables, IDA PMID:30323738
- glra3 (glycine receptor, alpha 3): enables, IDA PMID:30323738
- glra4a (glycine receptor, alpha 4a): enables, IDA PMID:30323738
- glra4b (glycine receptor, alpha 4b): enables, IDA PMID:30323738
- glrba (glycine receptor, beta a): enables, IEA

GO term: extracellularly glycine-gated ion channel activity
Enables the transmembrane transfer of an ion by a channel that opens when glycine is bound by the channel complex or one of its constituent parts on the extracellular side of the plasma membrane.
Identifier: GO:0016933
Synonyms: extracellular-glycine-gated ion channel activity
Parent terms: is a excitatory extracellular ligand-gated monoatomic ion channel activity
Child terms with annotated genes: extracellularly glycine-gated chloride channel activity (4)
